Gene list: hsa-miR-3118
Species: Homo sapiens
Database: Harmonizome dataset TargetScan Predicted Nonconserved microRNA Targets
Link: http://www.targetscan.org/cgi-bin/targetscan/vert_70/targetscan.cgi?mirg=hsa-miR-3118
Set type: microRNA
Association: target gene-microRNA associations predicted using nonconserved miRNA seed sequences
Measurement: association by computational motif search

Genes (389):
WFDC8, CCDC30, TSC22D2, FCRL5, WLS, CLCC1, TCHP, CLN6, CDNF, MMP24, LVRN, C2CD4A, KRT12, KPNA5, ENDOD1, FSTL5, PTPN2, CCDC77, MMRN1, CLEC1A, NPEPL1, ZNF124, ZNF415, SPATA31C1, CRY1,
PCMTD2, AKR1D1, ZNF578, PCDH11X, ASMTL, DCAF12L1, CCNP, ZNF561, NKD1, KCNK15, NCAPG, CXCR2, ITSN1, KIAA1549L, ZNF813, ACBD4, TMEM200B, CACHD1, PISD, PIK3C2A, SPATA31C2, PKD2, BLZF1, MYBPC3, MTCL3,
CEP128, TESMIN, NUP98, GLDN, EGFR, ARV1, USP9Y, GNE, REPS1, TMPRSS11A, LCMT2, KIAA0408, RIMS2, ZNF20, PHLPP2, RBP1, SLC14A1, SAMD12, SCN5A, HAS2, KIAA0040, GYPE, TEDDM1, MRPL57, SLC15A4,
DOCK5, CLEC4D, ANKRD50, ACSBG1, RELT, SEC14L3, RAB27A, NRCAM, COPS6, PAM, ZNF18, EXOC4, ZCCHC4, CEP41, SYT14, CCL16, IRF1, MGLL, TEX46, MTMR10, XCL1, EPOR, EXTL2, IGSF3, CCDC88A,
MYO5C, PLCH1, DIPK2A, KRABD2, NIPA1, AEBP1, ATPAF1, ZMYND8, PLB1, SEC11A, BACH1, C1orf115, SGMS1, RAB2B, SLC5A1, EOLA1, CRIM1, ZNF169, GLRA3, MAGEA1, ALDH1A1, PSEN2, MAGEA8, ERCC6, WDFY1,
TIA1, ZCRB1, EDN1, FOXN2, USP44, KANK1, IER3IP1, BEST1, HSP90AA1, SPTAN1, CYP2B6, CFAP157, CCDC92, CCN4, ZNF354C, SACK1F, TTC38, RAD18, RPGR, JADE2, TUT7, SLC22A10, GNAL, UBA6, RNF157,
UNC45A, CLDN16, SUN1, CAPNS1, C11orf58, TRIM27, ZBED4, GPX5, SLC35G3, ZNF28, GABBR1, YWHAZ, CISD2, PPP1R3F, PLD1, RFK, SERPINE1, ZNF483, ALOX5, CABP5, DYRK1A, RPL15, SLC16A4, FOXM1, KLHDC1,
DLST, CAVIN4, VGLL4, RRAS2, MS4A2, REXO4, TBC1D26, ITK, EGF, CHEK2, GPR45, ORAI3, CIB2, PGM3, YOD1, CRYGS, PANX1, ABI3, ZNF697, ABT1, WDR77, SEMA5A, MTMR2, CREG2, COLEC10,
SLAMF1, COL18A1, SUMO3, KRT75, CYP26A1, TALDO1, SDC3, IQSEC1, CATSPERT, PDCD6IP, ALG6, RRH, CFAP90, SNRPN, DBNDD1, GAB2, ALDH1B1, ITGA10, STBD1, ENTPD6, GPSM1, LTBP2, RBM41, SFXN1, TNFSF14,
CENPP, MSTN, RNF168, PROP1, ASAH1, PKP3, CMPK1, DSG2, NHLRC3, OSMR, SSX4B, KANSL2, SSX4, LCA5, FBXO17, FAM171B, KDM5C, NUFIP2, DAB2, EIF3J, SPATA18, TOMM7, MKNK1, SERPINA9, PHKB,
SLC25A34, LINC01565, ZNF572, CARS1, RNF212, CDH9, DUSP4, MYLK4, CUTC, WNT1, ACACA, TMEM245, IKZF4, SSH1, BRD3, ITGBL1, SNURF, PRF1, TPM3, ZNF112, ZBTB1, PTPN7, SSX1, SLC12A4, NDUFB4,
ZNF549, LRRC58, FADD, ZNF711, CD53, NCBP2, BANF1, GOLGA6L9, DDX52, PUSL1, SSX7, BOLA3, TRPM3, ZNF71, AK5, CTNNA1, ZBTB22, TMEM106B, VPS13D, SH3BP2, DRD5, ID2, DHRSX, BMP3, MEIOC,
ZNF664, MXRA5, CHRNG, RAB2A, DCTN5, F8A1, LEMD3, CTSV, CLYBL, NDUFAF6, CEACAM5, FMO2, BCAS3, DYNAP, RANBP3, EIF3C, C12orf75, SCN3B, GPR180, RGPD1, NEK7, GMFB, UBR5, MOSPD1, TMEM52B,
YIPF5, ANKRD65, EIF3CL, TLCD3A, CST4, PPP1R12B, SSX5, ELP2, IKBKG, COL2A1, GPAT3, PLEKHA8, ZNF473, PPP1R8, TBC1D1, MIOX, MCHR1, SLC16A9, SLC39A3, LAIR1, NPY2R, SYNM, CHST4, CCDC180, CMTM6,
TAFA5, TRDN, RPS6KL1, MBNL1, PXDN, RPL36A, C19orf53, ZNF84, ZNF331, LIMK2, ZNF324, GYG1, ZXDA, SLFN11, BTNL3, SLFN13, IL17RD, NOX1, MRPS18B, NUMB, BORCS8, SMARCE1, RFC1, ARL8B, LAMC2,
VPS53, ATCAY, ZMYM2, FLG2, GTSE1, MYCN, TTLL4, ABHD2, CDON, PDIA3, ANKH, MIEF1, VSTM4, RBM24
